# abnormal anterior-posterior axis morphology

Organism: Xenopus laevis
Source: Xenbase phenotype annotations

Any unspecified morphological anomaly of the anterior-posterior axis, such as, for example, abnormal shape or colour.

Genes whose perturbation gives this phenotype (10):
- cnrip1.L (cannabinoid receptor interacting protein 1 L homeolog): morpholino injection PMID:25652037
- daam1.L (dishevelled associated activator of morphogenesis 1 L homeolog): morpholino injection PMID:21471152
- daam1.S (dishevelled associated activator of morphogenesis 1 S homeolog): morpholino injection PMID:21471152
- mab21l3.S (mab-21-like 3 S homeolog): morpholino injection PMID:22609272
- mtss1.2.L (metastasis suppressor 1, gene 2 L homeolog): morpholino injection PMID:21471152
- mtss1.2.S (metastasis suppressor 1, gene 2 S homeolog): morpholino injection PMID:21471152
- smurf1.L (SMAD specific E3 ubiquitin protein ligase 1 L homeolog): morpholino injection PMID:22674516
- smurf1.S (SMAD specific E3 ubiquitin protein ligase 1 S homeolog): morpholino injection PMID:22674516
- tcf15.L (transcription factor 15 L homeolog): morpholino injection PMID:26010523
- tcf15.S (transcription factor 15 S homeolog): morpholino injection PMID:26010523

Identifier: XPO:0107347
Synonyms: abnormal morphology of anterior-posterior axis
